GO term: cellular response to peptide
Species: Gallus gallus
Database: Gene Ontology annotations
Description: Any process that results in a change in state or activity of a cell (in terms of movement, secretion, enzyme production, gene expression, etc.) as a result of a peptide stimulus.
Identifier: GO:1901653
Parent terms: is a cellular response to chemical stimulus; is a response to peptide
Aspect: biological process
Evidence codes: IEA electronic annotation

Genes annotated directly (1):
- NPR2 (natriuretic peptide receptor 2): involved in, IEA
